# GOBP_POSITIVE_REGULATION_OF_RECEPTOR_CLUSTERING

Organism: Homo sapiens
Source: MSigDB 2026.2.Hs, GO biological process

positive regulation of receptor clustering

Members (14):
CD81, DAG1, GIT1, LAMA1, LAMB1, LAMC1, LARGE1, LRP4, MESD, MUSK, PPFIA1, SSH1, TNFAIP6, ZDHHC2

Exact source: GO:1903911
